Organism: Homo sapiens
Source: Enrichr library CellMarker 2024
Set type: marker genes of a cell type
Resource: http://bio-bigdata.hrbmu.edu.cn/CellMarker/

Genes (20):
ZEB2 PECAM1 VIM S100A4 CDH2 PTPRC ITGB5 WNT2 ETS1 LGR6 MFAP5 ZEB1 PDGFRB PDGFRA SNAI1 CD44 EPCAM SNAI2 FN1 LEF1

Set: Mesenchymal Cell Lung Human
